# peptidyl-methionine modification (GO:0018206)

Organism: Caenorhabditis elegans
Source: WormEnrichr library GO Biological Process AutoRIF Predicted zscore
Set type: genes predicted for the term from their co-expression with genes already linked to it

Genes (200):
cam-1, twk-2, C24A8.6, cdh-4, pqn-65, ogt-1, zfp-1, mtm-3, M02E1.1, hecd-1, Y73F8A.5, unc-70, ncam-1, slo-1, nhl-3, lin-59, unc-32, nhl-2, nhr-1, tftc-1, egl-2, zoo-1, K09F5.6, unc-80, unc-40,
dpy-21, F10E7.9, cls-3, ptp-3, pkn-1, lin-13, coh-1, ilcr-1, dep-1, T04C9.1, nrps-1, mrck-1, fmil-1, daf-4, unc-16, F28C1.3, sma-9, trk-1, mml-1, nhr-88, zag-1, myrf-2, nsy-1, Y43F8C.3, shn-1,
Y39G10AR.11, mca-3, aat-3, cbp-1, egl-10, snx-27, tpa-1, F54C8.6, daf-3, mgl-3, tub-2, let-526, gbb-1, chd-7, wdfy-3, miz-1, rbc-2, attf-4, K05F1.6, exp-2, unc-44, cnt-2, rgs-6, ldb-1, lrk-1,
dpy-23, nrx-1, rpm-1, gpb-1, daf-1, osm-1, bam-2, unc-10, nca-2, unc-13, magi-1, R04E5.8, nurf-1, F46H5.4, F39C12.1, plx-2, dip-2, cdh-1, mdt-15, sea-2, frm-1, B0344.1, gogo-1, par-1, pqn-41,
lrp-2, Y60A3A.11, mapk-15, jnk-1, unc-51, toe-4, qui-1, gfrl-1, unc-31, unc-53, sup-37, fnip-2, nlg-1, tol-1, jac-1, rbf-1, hgap-2, rga-6, daf-2, unc-2, daf-19, bug-1, frm-5.1, pqn-87, lin-14,
unc-33, prp-8, unc-73, syg-1, sop-2, madd-2, mpz-1, lad-2, hif-1, ten-1, Y64G10A.7, sax-3, plx-1, rbc-1, Y54G2A.26, spc-1, unc-36, egl-27, apa-2, rpi-2, ssl-1, nlr-1, xbx-5, unc-103, F28E10.1,
Y57G11C.18, tmc-1, cfi-1, gap-2, W03G11.4, ama-1, Y79H2A.3, smk-1, dgk-1, frm-3, egl-4, gcy-8, daf-5, dgk-3, hda-4, wnk-1, vps-50, plc-1, unc-26, xpo-1, egl-19, cst-2, abts-1, grk-2, pac-1,
F26F12.3, let-765, B0198.3, aex-3, olrn-1, sax-7, unc-79, lst-6, mig-38, kpc-1, syg-2, syd-1, T28D6.4, zfh-2, exc-7, dyf-2, ckr-2, vab-1, mnk-1, jmjd-3.1, dys-1, che-3, ptp-1, gei-8, Y97E10AR.1
